# Late-onset junctional epidermolysis bullosa

Organism: Homo sapiens
Source: Orphanet rare diseases and associated genes

A form of junctional epidermolysis bullosa characterized by onset in childhood or young adulthood of blistering that first occurs around nails, accompanied by nail dystrophy and shedding, and then affects the hands and feet and, to a lesser extent, the elbows, and knees. Lesions heal with atrophic scarring. Other manifestations include disappearance of dermatoglyphs and palmoplantar hyperhidrosis. Extracutaneous involvement is restricted to soft tissue abnormalities of the oral cavity and enamel defects with development of caries.

Associated genes (1):
- COL17A1 (collagen type XVII alpha 1 chain): disease-causing germline mutation(s)

Identifier: ORPHA:79406
Parent terms: is a Junctional epidermolysis bullosa; is a Rare disease with odontological manifestation
